iridocyclitis
Xenopus laevis, Alliance of Genome Resources disease annotations

Acute or chronic inflammation of the iris and ciliary body characterized by exudates into the anterior chamber, discoloration of the iris, and constricted, sluggish pupil. Symptoms include radiating pain, photophobia, lacrimation, and interference with vision.

Identifier: DOID:9383
Synonyms: heterochromic cyclitides; heterochromic cyclitis; iridocyclitides; primary iridocyclitis
Parent terms: is a anterior uveitis; is a iris disease
Evidence codes: IEA electronic annotation

Associated genes (2):
- ctla4.L (cytotoxic T-lymphocyte associated protein 4 L homeolog): implicated via orthology, IEA based on CTLA4 (Hsa)
- ctla4.S (cytotoxic T-lymphocyte associated protein 4 S homeolog): implicated via orthology, IEA based on CTLA4 (Hsa)
